N-terminal protein amino acid acetylation
Macaca mulatta, Gene Ontology annotations

The acetylation of the N-terminal amino acid of proteins.

Identifier: GO:0006474
Parent terms: is a protein acetylation; is a N-terminal protein amino acid modification; is a protein maturation
Aspect: biological process
Evidence codes: ISS sequence or structural similarity

Genes annotated directly (1):
- AANAT (aralkylamine N-acetyltransferase): involved in, ISS
